Gene list: TG(15:0/20:2n6/18:4(6Z,9Z,12Z,15Z))
Species: Homo sapiens
Database: Harmonizome dataset HMDB Metabolites of Enzymes
Link: http://www.hmdb.ca/metabolites/HMDB43476
Set type: metabolite
Association: protein-metabolite associations by manual literature curation
Measurement: association by literature curation

Genes (34):
- APOA1 (apolipoprotein A1)
- APOA4 (apolipoprotein A4)
- APOA5 (apolipoprotein A5)
- APOB (apolipoprotein B)
- APOC3 (apolipoprotein C3)
- APOE (apolipoprotein E)
- CD36 (CD36 molecule (CD36 blood group))
- CEL (carboxyl ester lipase)
- CES1 (carboxylesterase 1)
- CETP (cholesteryl ester transfer protein)
- CPT1A (carnitine palmitoyltransferase 1A)
- CPT1B (carnitine palmitoyltransferase 1B)
- CPT2 (carnitine palmitoyltransferase 2)
- DGAT1 (diacylglycerol O-acyltransferase 1)
- DGAT2 (diacylglycerol O-acyltransferase 2)
- LIPA (lipase A, lysosomal acid type)
- LIPC (lipase C, hepatic type)
- LIPE (lipase E, hormone sensitive type)
- LIPF (lipase F, gastric type)
- LIPG (lipase G, endothelial type)
- LPL (lipoprotein lipase)
- MGLL (monoglyceride lipase)
- MOGAT1 (monoacylglycerol O-acyltransferase 1)
- MOGAT2 (monoacylglycerol O-acyltransferase 2)
- MOGAT3 (monoacylglycerol O-acyltransferase 3)
- MTTP (microsomal triglyceride transfer protein)
- P4HB (prolyl 4-hydroxylase subunit beta)
- PLB1 (phospholipase B1)
- PNLIP (pancreatic lipase)
- PNLIPRP1 (pancreatic lipase related protein 1)
- PNLIPRP2 (pancreatic lipase related protein 2 (gene/pseudogene))
- PNPLA3 (patatin like domain 3, 1-acylglycerol-3-phosphate O-acyltransferase)
- PNPLA4 (patatin like domain 4, phospholipase and triacylglycerol lipase)
- SLC27A1 (solute carrier family 27 member 1)
